CHD1 (chromodomain helicase DNA binding protein 1) (part 4 of 6)
Homo sapiens, GTRD 20.06

Method: at least one ChIP-seq meta-cluster of the factor in the promoter, -1000 to +100 bp from the transcription start site

Bound genes, continued:
H2AC25, H2AC4, H2AC6, H2AC7, H2AC8, H2AC9P, H2AJ, H2AX, H2AZ1, H2AZ2, H2AZ2-DT, H2BC10, H2BC11, H2BC12, H2BC13, H2BC14, H2BC15, H2BC16P, H2BC17, H2BC18, H2BC20P, H2BC21, H2BC26, H2BC2P, H2BC4,
H2BC5, H2BC6, H2BC7, H2BC8, H2BC9, H3-3A, H3-3B, H3C1, H3C10, H3C11, H3C12, H3C4, H3C6, H3C7, H3C8, H3C9P, H3P42, H4C1, H4C11, H4C13, H4C16, H4C2, H4C3, H4C4, H4C8,
HAAO, HACD1, HACD2, HACD3, HACE1, HACL1, HACL2, HADH, HADHA, HADHB, HAGH, HAGHL, HAGLR, HAND2, HAND2-AS1, HAP1, HAPLN1, HAPSTR1, HARBI1, HARS1, HARS2, HAS1, HAS2, HAS2-AS1, HASPIN,
HAT1, HAUS1, HAUS2, HAUS4, HAUS6, HAUS7, HAUS8, HAVCR2, HAX1, HBEGF, HBP1, HBQ1, HBS1L, HCCS, HCCS-DT, HCFC1, HCFC1R1, HCFC2, HCG15, HCG18, HCG25, HCG27, HCG9, HCK, HCN1,
HCN3, HCP5, HDAC1, HDAC10, HDAC11, HDAC2, HDAC4, HDAC4-AS1, HDAC5, HDAC6, HDAC7, HDAC9, HDDC2, HDDC3, HDGF, HDGFL2, HDGFL3, HDHD2, HDHD3, HDHD5-AS1, HDIP1, HDLBP, HEATR4, HEATR5A, HEATR5A-DT,
HEATR5B, HEATR6, HEBP1, HEBP2, HECTD1, HECTD2, HECTD3, HECTD4, HECW2, HEG1, HEIH, HELLS, HELQ, HELZ, HEMK1, HERC1, HERC2, HERC3, HERC4, HERC5, HERC6, HERPUD1, HERPUD2, HERPUD2-AS1, HES1,
HES2, HES4, HES6, HESX1, HEXA, HEXA-AS1, HEXB, HEXD, HEXIM1, HEXIM2, HEY1, HEY2, HEY2-AS1, HFM1, HGD, HGH1, HGS, HGSNAT, HHAT, HHEX, HHIP, HHIP-AS1, HIBADH, HIBCH, HIC1,
HID1, HIF1A, HIF1A-AS3, HIF1AN, HIF3A, HIGD1A, HIGD2A, HIGD2B, HIKESHI, HILPDA, HILPDA-AS1, HINFP, HINT2, HIP1R, HIPK1, HIPK1-AS1, HIPK2, HIPK3, HIRA, HIRIP3, HIST1H3B, HIST1H3C, HIST2H2AA3, HIST2H2AA4, HIVEP1,
HIVEP2, HIVEP3, HJURP, HJV, HK1, HK2, HK2-DT, HLA-A, HLA-B, HLA-DMA, HLA-DOB, HLA-DPA1, HLA-DPB1, HLA-E, HLA-F-AS1, HLA-H, HLA-L, HLCS, HLCS-AS1, HLF, HLTF-AS1, HLX, HLX-AS1, HM13, HM13-AS1,
HMBOX1, HMCES, HMCN1, HMG20A, HMG20B, HMGA1, HMGA2, HMGB1, HMGB1P19, HMGB2, HMGB3, HMGB3P22, HMGB3P29, HMGCL, HMGCLL1, HMGCR, HMGCS1, HMGCS2, HMGN1, HMGN2, HMGN4, HMGN5, HMGXB3, HMGXB4, HMMR,
HMOX2, HMX1, HMX2, HMX3, HNF4A-AS1, HNF4G, HNRNPA1, HNRNPA2B1, HNRNPA3, HNRNPAB, HNRNPC, HNRNPD, HNRNPDL, HNRNPF, HNRNPH1, HNRNPH2, HNRNPH3, HNRNPK, HNRNPL, HNRNPLL, HNRNPM, HNRNPR, HNRNPU, HNRNPUL1, HNRNPUL2,
HNRNPUL2-BSCL2, HOMER1, HOMER2, HOMER3, HOMEZ, HOOK1, HOOK2, HOOK3, HORMAD1, HOTAIRM1, HOXA-AS3, HOXA1, HOXA10, HOXA10-AS, HOXA11-AS, HOXA3, HOXA4, HOXA5, HOXA6, HOXA7, HOXA9, HOXB-AS1, HOXB-AS3, HOXB-AS4, HOXB13,
HOXB2, HOXB3, HOXB5, HOXB6, HOXB7, HOXB8, HOXB9, HOXC-AS1, HOXC-AS2, HOXC10, HOXC13-AS, HOXC4, HOXC9, HOXD1, HOXD11, HOXD12, HOXD13, HOXD3, HOXD8, HP1BP3, HPCAL1, HPF1, HPN, HPN-AS1, HPS1,
HPS4, HPS5, HPS6, HPSE2, HR, HRAS, HRAT17, HRH1, HRH3, HRK, HS1BP3, HS2ST1, HS3ST1, HS3ST3A1, HS3ST5, HS3ST6, HS6ST2, HS6ST3, hsa-mir-423, HSBP1, HSCB, HSD11B1, HSD11B1L, HSD11B2, HSD17B1-AS1,
HSD17B11, HSD17B12, HSD17B14, HSD17B3-AS1, HSD17B4, HSD17B6, HSD17B7P2, HSD3B7, HSD52, HSDL1, HSDL2, HSF1, HSF2BP, HSF4, HSP90AA1, HSP90AB1, HSP90B1, HSPA12A, HSPA13, HSPA14, HSPA1A, HSPA1B, HSPA1L, HSPA2, HSPA4,
HSPA4L, HSPA5, HSPA5-DT, HSPA6, HSPA7, HSPA8, HSPA9, HSPB1, HSPB6, HSPB9, HSPBAP1, HSPBP1, HSPD1, HSPE1, HSPE1-MOB4, HSPG2, HSPH1, HTATIP2, HTATSF1, HTD2, HTR1E, HTR4, HTR5A, HTR7, HTR7P1,
HTRA2, HTRA4, HTT, HTT-AS, HUNK, HUS1, HUWE1, HVCN1, HYAL2, HYAL3, HYCC1, HYCC2, HYI, HYLS1, HYMAI, HYOU1, HYPK, IAH1, IARS1, IBA57, IBA57-DT, IBTK, ICA1, ICA1L, ICAM1,
ICAM5, ICE1, ICE2, ICMT-DT, ID1, ID2, ID2-AS1, ID3, IDE, IDH1, IDH1-AS1, IDH2, IDH3A, IDH3B, IDH3G, IDI1, IDNK, IDO1, IDS, IDUA, IER2, IER3IP1, IER5, IFFO2, IFI16,
IFI27L1, IFI27L2, IFI30, IFI35, IFI6, IFIH1, IFIT5, IFITM1, IFITM2, IFITM3, IFNAR1, IFNAR2, IFNGR1, IFNGR2, IFNLR1, IFRD1, IFRD2, IFT122, IFT140, IFT172, IFT20, IFT22, IFT25, IFT27, IFT38,
IFT46, IFT52, IFT54, IFT56, IFT57, IFT70B, IFT74, IFT74-AS1, IFT80, IFT88, IFTAP, IGBP1, IGDCC3, IGF1R, IGF2, IGF2-AS, IGF2BP1, IGF2BP2, IGF2BP2-AS1, IGF2BP3, IGF2R, IGFBP2, IGFBP3, IGFBP4, IGFBP5,
IGFBP6, IGFBP7, IGFBP7-AS1, IGFL4, IGFLR1, IGHJ3P, IGHJ6, IGHMBP2, IGHV1-69-2, IGKV3-20, IGLC2, IGLCOR22-2, IGLV1-44, IGLV11-55, IGLV2-28, IGLV3-21, IGLV3-25, IGLV3-7, IGLV4-69, IGLV7-46, IGSF11, IGSF3, IGSF8, IGSF9B, IHH,
IK, IKBIP, IKBKB, IKBKB-DT, IKBKE, IKBKG, IKZF1, IKZF2, IKZF3, IKZF4, IKZF5, IL10RA, IL10RB, IL11, IL12A-AS1, IL12B, IL12RB1, IL12RB2, IL13RA1, IL15, IL15RA, IL17B, IL17D, IL17RB, IL17RC,
IL17RD, IL18R1, IL1R1, IL1RAP, IL20, IL20RA, IL23A, IL2RB, IL3, IL40, IL4I1, IL4R, IL5, IL5RA, IL6, IL6-AS1, IL6R, IL6ST, IL6ST-DT, IL7, IL9R, IL9RP5, ILDR1, ILF2, ILF3,
ILF3-DT, ILK, ILKAP, ILRUN, ILRUN-AS1, IMMP1L, IMMT, IMP3, IMP4, IMPA1, IMPA2, IMPACT, IMPDH1, IMPDH2, IMPG1, INA, INAFM1, INAFM2, INAVA, INCA1, INCENP, INF2, ING1, ING2, ING2-DT,
ING3, ING4, ING5, INHA, INHBA, INHBB, INHBE, INKA1, INKA2, INKA2-AS1, INO80, INO80B, INO80B-WBP1, INO80C, INO80D, INO80E, INPP1, INPP4A, INPP4B, INPP5A, INPP5B, INPP5D, INPP5F, INPP5K, INPPL1,
INSC, INSIG1, INSIG1-DT, INSIG2, INSL6, INSM2, INSR, INSRR, INSYN1, INSYN2B, INTS1, INTS10, INTS11, INTS12, INTS13, INTS14, INTS15, INTS2, INTS3, INTS5, INTS6, INTS6-AS1, INTS6L-AS1, INTS7, INTS8,
INTS9, INTU, INVS, IP6K1, IP6K2, IPCEF1, IPMK, IPO11, IPO13, IPO4, IPO5, IPO7, IPO8, IPO9-AS1, IPPK, IQANK1, IQCB1, IQCC, IQCE, IQCH, IQCH-AS1, IQCK, IQGAP1, IQGAP2, IQSEC1,
IRAG1-AS1, IRAG2, IRAK1, IRAK1BP1, IRAK3, IRAK4, IREB2, IRF1, IRF2, IRF2-DT, IRF2BP1, IRF2BP2, IRF2BPL, IRF3, IRF4, IRF5, IRF7, IRF8, IRF9, IRGQ, IRS2, IRS4, IRX2, IRX3, IRX4,
IRX5, ISCA1, ISCA2, ISCU, ISG15, ISG20, ISG20L2, ISL2, ISLR2, ISLR2-AS1, ISM1, ISOC1, ISOC2, IST1, ISY1, ISY1-RAB43, ISYNA1, ITFG1, ITFG2, ITFG2-AS1, ITGA2, ITGA2B, ITGA3, ITGA4, ITGA5,
ITGA6, ITGA7, ITGA9, ITGA9-AS1, ITGAE, ITGAV, ITGAX, ITGB1, ITGB1-DT, ITGB1BP1, ITGB3, ITGB3BP, ITGB4, ITGB5, ITGB8, ITGB8-AS1, ITGBL1, ITIH4, ITIH4-AS1, ITK, ITM2C, ITPA, ITPK1, ITPKA, ITPKB,
ITPKC, ITPR1, ITPR1-DT, ITPR2, ITPR3, ITPRID2, ITPRIP, ITPRIPL2, ITSN1, ITSN2, IVD, IVNS1ABP, IWS1, IZUMO4, JADE1, JADE2, JADE3, JAG1, JAG2, JAGN1, JAK2, JAKMIP1, JAKMIP1-DT, JAKMIP2, JAKMIP2-AS1,
JAM2, JAM3, JARID2, JARID2-AS1, JCAD, JDP2, JKAMP, JMJD1C, JMJD1C-AS1, JMJD4, JMJD4P1, JMJD6, JMJD8, JMY, JOSD1, JOSD2, JPH1, JPH3, JPT1, JPX, JRK, JRKL, JSRP1, JTB, JTB-DT,
JUN, JUND, JUP, KALRN, KANK1, KANK2, KANK4, KANSL1, KANSL1-AS1, KANSL1L, KANSL2, KANSL3, KANTR, KARS1, KAT14, KAT2A, KAT2B, KAT5, KAT6A, KAT6B, KAT7, KAT8, KATNAL1, KATNAL2, KATNB1,
KATNBL1, KATNIP, KAZALD1, KAZALD1-DT, KAZN, KBTBD11, KBTBD11-OT1, KBTBD2, KBTBD3, KBTBD4, KBTBD6, KBTBD6-DT, KBTBD8, KC6, KCMF1, KCNA1, KCNA2, KCNAB1, KCNAB2, KCNB1, KCNB2, KCNC1, KCNC3, KCND2, KCND3,
KCNE3, KCNG3, KCNH1, KCNH3, KCNH5, KCNH7, KCNH8, KCNIP1, KCNIP2, KCNIP2-AS1, KCNIP4, KCNJ10, KCNJ2, KCNJ2-AS1, KCNJ3, KCNJ5, KCNJ6, KCNK1, KCNK10, KCNK13, KCNK2, KCNK5, KCNMA1, KCNMB4, KCNN2,
KCNN3, KCNQ1, KCNQ1DN, KCNQ1OT1, KCNQ2, KCNQ3, KCNQ4, KCNQ5, KCNS1, KCNS3, KCNT1, KCNT2, KCP, KCTD1, KCTD10, KCTD11, KCTD13, KCTD14, KCTD15, KCTD16, KCTD18, KCTD2, KCTD20, KCTD21, KCTD21-AS1,
KCTD3, KCTD5, KCTD7, KCTD9, KDELR1, KDELR3, KDF1, KDM1A, KDM1B, KDM2A, KDM2B, KDM3A, KDM3B, KDM4A, KDM4B, KDM4C, KDM4D, KDM5A, KDM5B, KDM5C, KDM5D, KDM6A, KDM6B, KDM7A, KDM7A-DT,
KDSR, KDSR-DT, KEAP1, KGD4, KHDC1, KHDC1-AS1, KHDC4, KHDRBS1, KHDRBS3, KHK, KHNYN, KHSRP, KIAA0040, KIAA0232, KIAA0319L, KIAA0408, KIAA0513, KIAA0586, KIAA0753, KIAA0825, KIAA1143, KIAA1191, KIAA1217, KIAA1328, KIAA1549,
KIAA1586, KIAA1614, KIAA1671, KIAA1755, KIAA1958, KIAA2012, KICS2, KIDINS220, KIF11, KIF12, KIF13A, KIF14, KIF15, KIF16B, KIF18A, KIF1A, KIF1B, KIF20A, KIF20B, KIF21A, KIF22, KIF23, KIF23-AS1, KIF26B, KIF27,
KIF2A, KIF2C, KIF3A, KIF5A, KIF5B, KIF9, KIFAP3, KIFBP, KIFC1, KIFC2, KIFC3, KILH, KIN, KIR2DL4, KIRREL3, KIRREL3-AS3, KISS1R, KITLG, KLC1, KLC2, KLC4, KLF10, KLF11, KLF13, KLF14,
KLF15, KLF16, KLF2-DT, KLF2P2, KLF2P4, KLF3, KLF4, KLF5, KLF6, KLF7, KLHDC10, KLHDC2, KLHDC3, KLHDC4, KLHDC8B, KLHDC9, KLHL12, KLHL14, KLHL17, KLHL18, KLHL2, KLHL20, KLHL21, KLHL22, KLHL24,
KLHL27, KLHL28, KLHL29, KLHL3, KLHL32, KLHL36, KLHL42, KLHL5, KLHL7, KLHL8, KLK11, KLK13, KLK3, KLKB1, KLKP1, KLLN, KLRG1, KLRG2, KMO, KMT2A, KMT2B, KMT2C, KMT2D, KMT2E, KMT5A,
KMT5B, KMT5C, KNDC1, KNL1, KNOP1, KNSTRN, KNTC1, KPNA1, KPNA2, KPNA3, KPNA4, KPNA5, KPNA6, KPNB1, KPNB1-DT, KPTN, KRABD3, KRABD4, KRAS, KRCC1, KREMEN1, KRI1, KRIT1, KRR1, KRT10,
KRT10-AS1, KRT15, KRT18, KRT18P14, KRT18P55, KRT19, KRT73-AS1, KRT8, KRT8P12, KRTAP19-1, KRTAP19-3, KRTAP21-2, KRTAP5-AS1, KRTAP9-6, KRTCAP2, KRTCAP3, KSR1, KSR2, KTN1, KTN1-AS1, KXD1, KY, KYAT1, KYAT3, L2HGDH,
L3HYPDH, L3MBTL1, L3MBTL3, LACC1, LACTB, LACTB2-AS1, LAD1, LAGE3, LAMA1, LAMA2, LAMA3, LAMA4, LAMA5, LAMB1, LAMB2, LAMC1, LAMC3, LAMP3, LAMTOR1, LAMTOR2, LAMTOR3, LAMTOR4, LAMTOR5, LAMTOR5-AS1, LANCL2,
LAP3, LAPTM4A, LAPTM4B, LAPTM5, LARGE2, LARP1, LARP1B, LARP4, LARP4B, LARP6, LARP7, LARS1, LARS2, LAS1L, LASP1, LATS1, LATS2, LAYN, LBH, LBHD1, LBR, LBX1-AS1, LBX2, LCA5, LCA5L,
LCIIAR, LCK, LCLAT1, LCMT1, LCMT1-AS1, LCMT2, LCN2, LCN6, LCNL1, LCOR, LCORL, LCP1, LCP2, LCT-AS1, LDAF1, LDAH, LDB1, LDB2, LDHA, LDHB, LDLR, LDLRAD3, LDLRAD4, LDLRAD4-AS3, LDLRAP1,
LEF1, LEF1-AS1, LEKR1, LEMD1, LEMD1-DT, LEMD2, LEMD3, LENG1, LENG8, LENG8-AS1, LENG9, LEPROTL1, LETM1, LETM2, LETMD1, LGALS1, LGALS12, LGALS3, LGALS8, LGALS8-AS1, LGALSL, LGI2, LGI3, LGI4, LGMN,
LGR4, LGR4-AS1, LGR6, LHB, LHCGR, LHFPL2, LHFPL4, LHFPL6, LHX1, LHX1-DT, LHX2, LHX3, LHX4, LHX5, LHX6, LHX9, LIAS, LIF, LIF-AS2, LIFR, LIFR-AS1, LIG1, LIG3, LIG4, LILRB1,
LIMA1, LIMCH1, LIMD1, LIMD2, LIME1, LIMS1, LIN28B, LIN28B-AS1, LIN37, LIN52, LIN54, LIN7B, LIN7C, LIN9, LINC-PINT, LINC00158, LINC00229, LINC00237, LINC00240, LINC00242, LINC00261, LINC00272, LINC00317, LINC00327, LINC00330,
LINC00339, LINC00355, LINC00448, LINC00466, LINC00467, LINC00471, LINC00472, LINC00473, LINC00487, LINC00506, LINC00602, LINC00612, LINC00620, LINC00629, LINC00632, LINC00658, LINC00661, LINC00662, LINC00665, LINC00667, LINC00678, LINC00682, LINC00685, LINC00689, LINC00698,
LINC00706, LINC00847, LINC00853, LINC00863, LINC00870, LINC00879, LINC00881, LINC00886, LINC00896, LINC00898, LINC00910, LINC00921, LINC00926, LINC00933, LINC00943, LINC00951, LINC00960, LINC00996, LINC01003, LINC01012, LINC01016, LINC01029, LINC01066, LINC01089, LINC01098,
LINC01100, LINC01102, LINC01115, LINC01116, LINC01126, LINC01128, LINC01132, LINC01134, LINC01144, LINC01145, LINC01159, LINC01192, LINC01194, LINC01206, LINC01210, LINC01215, LINC01260, LINC01271, LINC01275, LINC01336, LINC01342, LINC01347, LINC01348, LINC01352, LINC01359,
LINC01376, LINC01391, LINC01409, LINC01410, LINC01414, LINC01431, LINC01436, LINC01446, LINC01460, LINC01465, LINC01480, LINC01503, LINC01547, LINC01551, LINC01558, LINC01562, LINC01567, LINC01569, LINC01572, LINC01586, LINC01607, LINC01619, LINC01623, LINC01635, LINC01637,
LINC01647, LINC01684, LINC01686, LINC01692, LINC01694, LINC01703, LINC01739, LINC01750, LINC01762, LINC01767, LINC01770, LINC01775, LINC01778, LINC01779, LINC01816, LINC01818, LINC01833, LINC01844, LINC01849, LINC01852, LINC01876, LINC01902, LINC01914, LINC01925, LINC01950,
LINC01956, LINC01962, LINC01970, LINC01989, LINC01990, LINC02014, LINC02018, LINC02026, LINC02028, LINC02033, LINC02074, LINC02076, LINC02166, LINC02191, LINC02202, LINC02223, LINC02226, LINC02266, LINC02281, LINC02303, LINC02321, LINC02352, LINC02356, LINC02366, LINC02381,
LINC02443, LINC02453, LINC02454, LINC02458, LINC02473, LINC02482, LINC02506, LINC02535, LINC02569, LINC02579, LINC02583, LINC02593, LINC02609, LINC02614, LINC02615, LINC02633, LINC02649, LINC02659, LINC02669, LINC02682, LINC02706, LINC02709, LINC02716, LINC02739, LINC02749,
LINC02751, LINC02777, LINC02845, LINC02846, LINC02863, LINC02872, LINC02875, LINC02882, LINC02884, LINC02901, LINC02944, LINC02980, LINC02981, LINC02983, LINC02985, LINC02987, LINC03008, LINC03009, LINC03011, LINC03014, LINC03015, LINC03034, LINC03051, LINC03052, LINC03064,
LINC03065, LINC03100, LINC03126, LINC03143, LINC03234, LINC03235, LINGO1, LINGO1-AS3, LINS1, LIPA, LIPE, LIPG, LIPT1, LIPT2, LIPT2-AS1, LITAF, LITAFD, LITATS1, LIX1, LIX1L-AS1, LLGL1, LLGL2, LLPH, LLPH-DT, LMAN1L,
LMAN2, LMBR1, LMBR1L, LMBRD1, LMBRD2, LMCD1, LMF1, LMF2, LMLN, LMNA, LMNB1, LMNB1-DT, LMNTD2, LMO1, LMO2, LMO3, LMO4, LMO7, LMO7-AS1, LMOD1, LMTK1, LMX1A, LMX1B-DT, LNC-LBCS, LNCATV,
LNCMB1, LNCMB2, LNCOC1, LNCOG, LNCPRESS1, LNCTAM34A, LNP1, LNPEP, LNX1, LNX1-AS2, LNX2, LOC100128362, LOC100128833, LOC100129434, LOC100129844, LOC100130357, LOC100130548, LOC100130587, LOC100130612, LOC100131496, LOC100287290, LOC100287792, LOC100287808, LOC100288637, LOC100289230,
LOC100419928, LOC100419977, LOC100420802, LOC100421158, LOC100421347, LOC100422325, LOC100422526, LOC100505942, LOC100505985, LOC100506235, LOC100507053, LOC100507250, LOC100533629, LOC100652758, LOC100652967, LOC100967223, LOC100996437, LOC100996660, LOC101926907, LOC101926948, LOC101927040, LOC101927259, LOC101927468, LOC101927609, LOC101927687,
LOC101927702, LOC101927822, LOC101927993, LOC101928053, LOC101928087, LOC101928107, LOC101928254, LOC101928782, LOC101928796, LOC101928894, LOC101929073, LOC101929270, LOC101929494, LOC101929536, LOC101929538, LOC101929566, LOC101929609, LOC101929657, LOC101929698, LOC102546299, LOC102723324, LOC102723341, LOC102723536, LOC105274304, LOC105369147,
LOC105369167, LOC105369728, LOC105369736, LOC105369885, LOC105370103, LOC105370532, LOC105370792, LOC105370921, LOC105370941, LOC105370947, LOC105370997, LOC105371062, LOC105371083, LOC105371129, LOC105371335, LOC105371734, LOC105371856, LOC105372143, LOC105372165, LOC105372295, LOC105372321, LOC105372430, LOC105372441, LOC105372480, LOC105372705,
LOC105372969, LOC105372988, LOC105372990, LOC105373223, LOC105373888, LOC105373974, LOC105374042, LOC105374524, LOC105374655, LOC105374796, LOC105374971, LOC105375523, LOC105375814, LOC105376060, LOC105376805, LOC105377155, LOC105377198, LOC105377329, LOC105378482, LOC105379327, LOC105379699, LOC107984399, LOC107984643, LOC107984948, LOC107985020,
LOC107985101, LOC107985126, LOC107985433, LOC107985532, LOC107985792, LOC107986277, LOC107986281, LOC107986400, LOC107986768, LOC107987282, LOC112267969, LOC112268136, LOC112268270, LOC115308161, LOC122526780, LOC124900188, LOC124900193, LOC124900217, LOC124900223, LOC124900236, LOC124900256, LOC124900275, LOC124900277, LOC124900299, LOC124900306,
LOC124900316, LOC124900339, LOC124900372, LOC124900375, LOC124900421, LOC124900422, LOC124900430, LOC124900460, LOC124900516, LOC124900552, LOC124900637, LOC124901355, LOC124901405, LOC124901604, LOC124901619, LOC124902013, LOC124902280, LOC124902453, LOC124902571, LOC124902629, LOC124902723, LOC124902769, LOC124902827, LOC124903031, LOC124903398,
LOC124903629, LOC124903667, LOC124903670, LOC124903780, LOC124903852, LOC124903956, LOC124904039, LOC124904048, LOC124904154, LOC124904242, LOC124904332, LOC124904411, LOC124904522, LOC124904542, LOC124904642, LOC124904695, LOC124904795, LOC124904880, LOC124904890, LOC124904917, LOC124904963, LOC124904975, LOC124905170, LOC124905173, LOC124905176,
LOC124905290, LOC124906209, LOC124906712, LOC124907725, LOC124908064, LOC124909376, LOC127814295, LOC339298, LOC339666, LOC388282, LOC389199, LOC403312, LOC441179, LOC613206, LOC645967, LOC646548, LOC647132, LOC729732, LOC730098, LOC780529, LOH12CR2, LONP1, LONP2, LONRF1, LONRF2P1,
LONRF3, LOX, LOXL1-AS1, LOXL2, LOXL3, LPAR1, LPAR2, LPAR4, LPAR5, LPAR6, LPCAT1, LPCAT3, LPCAT4, LPGAT1, LPGAT1-AS1, LPIN1, LPIN2, LPL, LPO, LPP, LPP-AS2, LPXN, LRAT, LRATD1, LRATD2,
LRBA, LRCH3, LRCH4, LRFN3, LRFN4, LRFN5, LRIG1, LRIG2, LRIG2-DT, LRIG3, LRIG3-DT, LRP1, LRP10, LRP11, LRP12, LRP1B, LRP2, LRP2BP, LRP3, LRP4-AS1, LRP5, LRP6, LRP8, LRPAP1, LRPPRC,
LRR1, LRRC10B, LRRC14, LRRC2, LRRC20, LRRC23, LRRC25, LRRC27, LRRC28, LRRC3-DT, LRRC34, LRRC37A3, LRRC37A5P, LRRC37A6P, LRRC37B, LRRC3B, LRRC4, LRRC40, LRRC41, LRRC42, LRRC45, LRRC46, LRRC49, LRRC4C, LRRC51,
LRRC52-AS1, LRRC56, LRRC57, LRRC58, LRRC59, LRRC61, LRRC63, LRRC7, LRRC71, LRRC78P, LRRC8A, LRRC8B, LRRC8C, LRRC8C-DT, LRRC8D, LRRC9, LRRCC1, LRRD1, LRRFIP1, LRRFIP2, LRRIQ3, LRRK1, LRRK2, LRRN1, LRRN4CL,
LRRTM1, LRRTM4, LRSAM1, LRTM2, LRWD1, LSAMP, LSG1, LSM1, LSM10, LSM12, LSM14A, LSM14B, LSM2, LSM3, LSM4, LSM5, LSM6, LSM7, LSM8, LSP1, LSR, LSS, LST1, LTA, LTA4H,
LTAP1, LTBP1, LTBP2, LTBP3, LTBP4, LTBR, LTC4S, LTF, LTN1, LTO1, LTV1, LUADT1, LUC7L, LUC7L2, LUC7L3, LURAP1L, LUZP1, LUZP2, LVRN, LXN, LY6E, LY6G5B, LY6G5C, LY6K, LY75,
LY75-CD302, LY86, LY86-AS1, LY9, LY96, LYAR, LYL1, LYLDT1, LYN, LYNX1, LYPD1, LYPD3, LYPD5, LYPD6, LYPD6B, LYPLA1, LYPLA2, LYPLAL1, LYPLAL1-DT, LYRM1, LYRM2, LYRM4, LYRM7, LYRM9, LYSET,
LYSMD1, LYSMD3, LYSMD4, LYST, LZIC, LZTR1, LZTS2, LZTS3, M1AP, M6PR, MAB21L3, MACC1, MACF1, MACIR, MACO1, MACROD1, MACROH2A1, MACROH2A2, MAD1L1, MAD2L1, MAD2L1BP, MAD2L2, MADCAM1, MADD, MADD-AS1,
MAEA, MAF, MAF1, MAFA, MAFB, MAFF, MAFG, MAFK, MAG, MAGEA12, MAGEB10, MAGEC1, MAGEC3, MAGED1, MAGED2, MAGEF1, MAGEL2, MAGI1, MAGI2, MAGI2-AS3, MAGI3, MAGIX, MAGOH, MAGOH-DT, MAGOHB,
MAGT1, MAHAC, MAIP1, MAK16, MAL, MAL2, MALAT1, MALSU1, MALT1, MALT1-AS1, MAMDC4, MAML1, MAML2, MAML3, MAMLD1, MAN1A1, MAN1A2, MAN1B1, MAN1B1-DT, MAN1C1, MAN2A2, MAN2B1, MAN2C1, MANBA, MANBAL,
MANCR, MANEA, MANEA-DT, MANEAL, MANF, MANSC1, MAOA, MAP1A, MAP1B, MAP1LC3B, MAP1S, MAP2K1, MAP2K2, MAP2K3, MAP2K4, MAP2K4P1, MAP2K5, MAP2K5-DT, MAP2K6, MAP2K7, MAP3K1, MAP3K10, MAP3K11, MAP3K12, MAP3K13,
MAP3K15, MAP3K20, MAP3K3, MAP3K4, MAP3K4-AS1, MAP3K5, MAP3K6, MAP3K7, MAP3K7CL, MAP3K8, MAP3K9, MAP3K9-DT, MAP4, MAP4K1, MAP4K2, MAP4K3, MAP4K3-DT, MAP4K4, MAP4K5, MAP7, MAP7-AS1, MAP7D1, MAPDA, MAPK1, MAPK10,
MAPK11, MAPK12, MAPK14, MAPK15, MAPK1IP1L, MAPK3, MAPK4, MAPK6, MAPK6-DT, MAPK7, MAPK8, MAPK8IP3, MAPK9, MAPK9-DT, MAPKAP1, MAPKAPK2, MAPKAPK3, MAPKAPK5, MAPKAPK5-AS1, MAPKBP1, MAPRE2, MAPRE3, MAPT-IT1, MARCHF1, MARCHF10,
MARCHF11, MARCHF3, MARCHF4, MARCHF6, MARCHF6-DT, MARCHF7, MARCHF8, MARCHF9, MARCKS, MARF1, MARK1, MARK2, MARK3, MARK4, MARS1, MARS2, MARVELD1, MARVELD2, MARVELD3, MASCRNA, MAST2, MAST4, MASTL, MAT1A, MAT2A,
MAT2B, MATCAP1, MATCAP2, MATN1, MATN1-AS1, MATN2, MATR3, MAU2, MAVS, MAX, MAZ, MB21D2, MBD1, MBD3, MBD3L1, MBD4, MBD5, MBD6, MBIP, MBLAC1, MBLAC2, MBNL1, MBNL1-AS1, MBNL2, MBNL3,
MBOAT1, MBOAT2, MBOAT7, MBP, MBTD1, MBTPS1, MBTPS2, MCAM, MCAT, MCCC1, MCCC2, MCEE, MCF2L, MCF2L2, MCFD2, MCHR2-AS1, MCIDAS, MCL1, MCM10, MCM2, MCM3, MCM3AP, MCM3AP-AS1, MCM4, MCM5,
MCM7, MCM8, MCM8-AS1, MCM9, MCMBP, MCMDC2, MCOLN2, MCPH1, MCPH1-DT, MCRIP1, MCRIP2, MCRS1, MCTP1, MCTP2, MCTS1, MCTS2, MCU, MCUB, MCUR1, MDC1, MDFI, MDFIC, MDGA1, MDGA2, MDH1,
MDH1B, MDH2, MDK, MDM2, MDM4, MDN1, MDP1, MDS2, ME1, ME2, ME3, MEA1, MEAF6, MEAK7, MECOM, MECP2, MED11, MED12L, MED13, MED13L, MED14, MED15, MED16, MED17, MED18,
MED19, MED20, MED21, MED22, MED23, MED24, MED25, MED26, MED27, MED28, MED28-DT, MED28P3, MED28P6, MED29, MED30, MED31, MED4, MED7, MED8, MED9, MEDAG, MEF2A, MEF2C, MEF2C-AS1, MEF2C-AS2,
MEF2D, MEGF11, MEGF6, MEGF8, MEGF9, MEIG1, MEIOB, MEIS1, MEIS1-AS2, MEIS2, MELTF, MELTF-AS1, MEMO1, MEMO1P4, MEN1, MEPCE, MERTK, MESD, MESP2, MEST, MET, METAP1, METAP1D, METAP2, Metazoa_SRP,
METRN, METRNL, METTL1, METTL13, METTL14, METTL14-DT, METTL15, METTL16, METTL17, METTL18, METTL21A, METTL23, METTL24, METTL25, METTL25B, METTL26, METTL2A, METTL2B, METTL3, METTL4, METTL5, METTL6, METTL8, METTL9, MEX3B,
MEX3C, MEX3D, MFAP3, MFF, MFF-DT, MFGE8, MFN1, MFN2, MFSD1, MFSD11, MFSD12, MFSD2A, MFSD2B, MFSD6, MFSD8, MGAT1, MGAT2, MGAT4A, MGAT4B, MGC12916, MGLL, MGME1, MGRN1, MGST2, MGST3,
MHENCR, MIA2, MIA2-AS1, MIA3, MIAT, MIB1, MIB2, MICA, MICAL1, MICAL2, MICAL3, MICALL1, MICALL2, MICB, MICOS10, MICOS10-DT, MICOS13, MICU2, MICU3, MID1IP1, MID2, MIDEAS, MIDEAS-AS1, MIDN, MIEF1,
MIEF2, MIER1, MIER3, MIF, MIF4GD, MIF4GD-DT, MIGA1, MIGA2, MIIP, MILIP, MIMS1, MINCR, MINDY1, MINDY2, MINDY2-DT, MINK1, MINPP1, MIOS, MIOX, MIPEPP3, MIPOL1, MIR1-1HG, MIR100, MIR100HG, MIR106B,
MIR1205, MIR1226, MIR124-1HG, MIR124-2, MIR124-2HG, MIR1244-2, MIR1258, MIR125B1, MIR1276, MIR1282, MIR1286, MIR1289-1, MIR129-2, MIR1302-3, MIR130AHG, MIR132, MIR133A1HG, MIR137HG, MIR141, MIR142HG, MIR1470, MIR148A, MIR148B, MIR151B, MIR152,
MIR153-1, MIR1538, MIR155HG, MIR17HG, MIR181A2HG, MIR191, MIR1915, MIR193A, MIR193B, MIR193BHG, MIR196A1, MIR196A2, MIR199A1, MIR199A2, MIR200C, MIR200CHG, MIR203A, MIR204, MIR210, MIR210HG, MIR2113HG, MIR2114, MIR212, MIR219A1, MIR219A2HG,
MIR219B, MIR2276, MIR22HG, MIR23A, MIR25, MIR27A, MIR301B, MIR302CHG, MIR302D, MIR30A, MIR3124, MIR3128, MIR3131, MIR3142HG, MIR3143, MIR3153, MIR3155A, MIR3155B, MIR3157, MIR3178, MIR3181, MIR3188, MIR3189, MIR3190, MIR3193,
MIR3199-2, MIR320A, MIR325HG, MIR342, MIR345, MIR3613, MIR3619, MIR3621, MIR3649, MIR3650, MIR3651, MIR3659HG, MIR3661, MIR3665, MIR3667HG, MIR367, MIR3678, MIR3681HG, MIR3683, MIR3684, MIR378A, MIR378D2HG, MIR3912, MIR3913-1, MIR3928,
MIR3936HG, MIR3939, MIR3945HG, MIR425, MIR4251, MIR4252, MIR4258, MIR4281, MIR4292, MIR4307HG, MIR4311, MIR4322, MIR4421, MIR4425, MIR4428, MIR4434, MIR4435-2HG, MIR4449, MIR4453HG, MIR4466, MIR4470, MIR4477A, MIR4479, MIR4482, MIR4487,
MIR4488, MIR4492, MIR4500HG, MIR4505, MIR4507, MIR4512, MIR4515, MIR4519, MIR451B, MIR4521, MIR4522, MIR4526, MIR4530, MIR4531, MIR4537, MIR4538, MIR4539, MIR4632, MIR4638, MIR4645, MIR4646, MIR4664, MIR4665, MIR4674, MIR4690,
MIR4703, MIR4726, MIR4727, MIR4733, MIR4733HG, MIR4734, MIR4740, MIR4754, MIR4757, MIR4767, MIR4769, MIR4795, MIR4799, MIR4999, MIR505, MIR5087, MIR5091, MIR5188, MIR5191, MIR5194, MIR548AL, MIR548AW, MIR5584, MIR5588, MIR5681A,
MIR5687, MIR5689HG, MIR5692B, MIR5696, MIR570, MIR574, MIR576, MIR5787, MIR6089, MIR6090, MIR615, MIR616, MIR618, MIR620, MIR638, MIR6500, MIR6504, MIR6507, MIR6508, MIR659, MIR662, MIR670, MIR6720, MIR6722, MIR6737,
MIR6740, MIR6781, MIR6790, MIR6796, MIR6797, MIR6816, MIR6821, MIR6835, MIR6853, MIR6858, MIR6891, MIR6892, MIR7-3, MIR7-3HG, MIR7111, MIR7152, MIR7155, MIR7158, MIR744, MIR760, MIR762, MIR762HG, MIR7845, MIR8059, MIR9-1,
MIR9-1HG, MIR9-3HG, MIR924HG, MIR93, MIR933, MIR99AHG, MIRLET7I, MIRLET7IHG, MIS12, MIS18A, MIS18BP1, MISFA, MISO1, MISP, MITD1, MITF, MIX23, MKI67, MKKS, MKLN1, MKLN1-AS, MKNK1, MKNK2, MKRN1, MKRN2,
MKRN3, MKS1, MKX, MLEC, MLF1-DT, MLF2, MLH1, MLKL, MLLT1, MLLT10, MLLT11, MLLT3, MLLT6, MLPH, MLST8, MLX, MMAB, MMACHC, MMADHC, MMADHC-DT, MME, MMEL1, MMP10, MMP11, MMP14,
MMP16, MMP17, MMP2, MMP24OS, MMP25, MMP28, MMS19, MMS22L, MMUT, MN1, MNAT1, MND1, MNMIP1, MNS1, MNT, MNX1, MOAP1, MOB1A, MOB1B, MOB3A, MOB3C, MOB4, MOCOS, MOCS2, MOCS2-DT,
MOCS3, MOGAT2, MOK, MON1A, MON1B, MON2, MORC1, MORC2, MORC3, MORF4L1, MORF4L2, MORN1, MORN2, MORN4, MORN5, MOSMO, MOSPD2, MOSPD3, MOV10, MOXD1, MPC1, MPC2, MPDU1, MPDU1-AS1, MPDZ,
MPG, MPHOSPH10, MPHOSPH6, MPHOSPH8, MPHOSPH9, MPI, MPLKIP, MPND, MPO, MPP1, MPP2, MPP3, MPP7, MPPE1, MPPED1, MPRIP, MPST, MPV17, MPV17L, MPV17L2, MPZ, MPZL1, MPZL2, MPZL3, MRAP2,
MRC2, MRE11, MRFAP1, MRFAP1L2, MRGPRX10P, MRI1, MRLN, MRM1, MRM2, MRM3, MRNIP, MRNIP-DT, MRO, MROH1, MROH3P, MROH8, MROH9, MRPL1, MRPL10, MRPL11, MRPL12, MRPL13, MRPL14, MRPL15, MRPL16,
MRPL17, MRPL18, MRPL19, MRPL2, MRPL20, MRPL20-AS1, MRPL21, MRPL22, MRPL24, MRPL27, MRPL28, MRPL3, MRPL30, MRPL32, MRPL33, MRPL34, MRPL35, MRPL36, MRPL37, MRPL39, MRPL4, MRPL40, MRPL42, MRPL43, MRPL44,
MRPL46, MRPL47, MRPL48, MRPL49, MRPL50, MRPL51, MRPL52, MRPL53, MRPL53P1, MRPL54, MRPL55, MRPL57, MRPL58, MRPL9, MRPS10, MRPS11, MRPS12, MRPS14, MRPS15, MRPS16, MRPS17, MRPS18A, MRPS18B, MRPS18C, MRPS2,
MRPS21, MRPS22, MRPS23, MRPS24, MRPS25, MRPS27, MRPS28, MRPS30, MRPS30-DT, MRPS31P5, MRPS33, MRPS34, MRPS35, MRPS6P1, MRPS7, MRRF, MRS2, MRTFA, MRTFB, MRTO4, MSANTD2, MSANTD2-AS1, MSANTD3, MSC, MSC-AS1,
MSH2, MSH3, MSH5, MSH6, MSI1, MSI2, MSL1, MSL2, MSL3, MSL3P1, MSMO1, MSMP, MSRA, MSRB1, MSRB3, MST1, MST1L, MSTO1, MSX1, MT-CO1, MT-CYB, MT-ND1, MT-ND2, MT-ND3, MT-ND4,
MT-ND4L, MT-ND5, MT-ND6, MT-RNR1, MT-RNR2, MT-TA, MT-TC, MT-TE, MT-TF, MT-TG, MT-TH, MT-TI, MT-TL1, MT-TL2, MT-TM, MT-TN, MT-TP, MT-TQ, MT-TR, MT-TS2, MT-TT, MT-TV, MT-TW, MT-TY, MT1F,
MT1G, MT1H, MT1IP, MT1M, MT2A, MTA1, MTA1-DT, MTA2, MTA3, MTAP, MTARC1, MTARC2, MTBP, MTCH1, MTCH2, MTCH2P3, MTCL1, MTCL2, MTCL3, MTCO1P12, MTCO1P17, MTCO3P12, MTCP1, MTDH, MTERF1,
MTERF3, MTERF4, MTF1, MTF2, MTFP1, MTFR1L, MTFR2, MTG1, MTG2, MTHFD1, MTHFD1L, MTHFD2, MTHFD2L, MTHFR, MTHFS, MTHFSD, MTIF2, MTIF3, MTLN, MTMR10, MTMR12, MTMR14, MTMR2, MTMR3, MTMR4,
MTMR7, MTMR9, MTMR9LP, MTNAP1, MTND1P15, MTND3P6, MTND4LP3, MTND5P1, MTND5P11, MTND5P2, MTND5P27, MTND6P4, MTO1, MTOR, MTPAP, MTR, MTRES1, MTREX, MTRF1, MTRF1L, MTRFR, MTRR, MTSS1, MTTP, MTURN,
MTUS1, MTUS1-DT, MTUS2, MTX1, MUC1, MUC12, MUC17, MUC3A, MUC4, MUC6, MUS81, MUTYH, MVB12A, MVB12B, MVD, MVK, MX1, MX2, MXD1, MXD3, MXD4, MXI1, MXRA7, MXRA8, MYADM,
MYADML, MYB, MYBBP1A, MYBL1, MYBPC1, MYC, MYCBP, MYCBP2, MYCBP2-AS1, MYCL, MYCNOS, MYD88, MYDGF, MYEF2, MYEOV, MYG1, MYG1-AS1, MYH10, MYH11, MYH15, MYH9, MYH9-DT, MYL11, MYL12-AS1, MYL12A,
MYL12B, MYL3, MYL4, MYL5, MYL6, MYL6B, MYL6B-AS1, MYL9, MYLIP, MYLK3, MYNN, MYO10, MYO15B, MYO18A, MYO19, MYO1B, MYO1B-AS1, MYO1C, MYO1D, MYO1E, MYO1F, MYO1G, MYO1H, MYO3A, MYO5A,
MYO5C, MYO6, MYO7A, MYO9A, MYO9B, MYOCD, MYOD1, MYOF, MYOM3, MYOZ3, MYRF, MYSM1, MYT1, MZB1, MZF1, MZT1, MZT2A, MZT2B, N4BP1, N4BP2, N4BP2L1, N4BP2L2, NAA10, NAA11, NAA15,
NAA16, NAA20, NAA25, NAA30, NAA35, NAA38, NAA40, NAA50, NAA50P2, NAA60, NAA80, NAAA, NAALAD2, NAALADL2, NAB1, NAB2, NABP1, NABP2, NACA, NACC1, NACC2, NADK, NADK2, NADSYN1, NAE1,
NAF1, NAGA, NAGK, NAGLU, NAGPA, NAGPA-AS1, NAIF1, NALF2, NALT1, NAMPT, NAMPT-AS1, NANOS3, NANP, NAP1L1, NAP1L2, NAP1L3, NAP1L4, NAPA, NAPB, NAPEPLD, NAPG, NAPRT, NARF, NARF-AS2, NARS1,
NARS2, NASP, NAT10, NAT14, NAT9, NAV1, NAV2, NAXD-AS1, NAXE, NBAS, NBDY, NBEA, NBEAL1, NBEAL2, NBEAP4, NBN, NBPF1, NBPF11, NBPF12, NBPF25P, NBPF3, NBR1, NBR2, NCAM2, NCAPD2,
NCAPD3, NCAPG, NCAPG2, NCAPH, NCAPH2, NCBP1, NCBP2, NCBP2AS2, NCBP3, NCDN, NCK1, NCK1-DT, NCK2, NCKAP1, NCKAP1L, NCKAP5L, NCLN, NCOA1, NCOA2, NCOA3, NCOA4, NCOA6, NCOA7, NCOR1, NCOR2,
NCR3, NCR3LG1, NCSTN, NDC80, NDE1, NDEL1, NDFIP2, NDFIP2-AS1, NDNF, NDOR1, NDP, NDRG1, NDRG2, NDRG4, NDST1, NDST2, NDST3, NDUFA1, NDUFA10, NDUFA11, NDUFA12, NDUFA13, NDUFA2, NDUFA3, NDUFA5
